# supraventricular arrhythmia

Organism: Homo sapiens
Source: Harmonizome dataset HPO Gene-Disease Associations
Set type: phenotype
Association: gene-phenotype associations by mapping disease genes to disease phenotypes
Measurement: association by data aggregation

A type of arrhythmia that originates above the ventricles, whereby the electrical impulse propagates down the normal His Purkinje system similar to normal sinus rhythm. (Human Phenotype Ontology, HP_0005115)

Genes (37):
- ABCC9 (ATP binding cassette subfamily C member 9)
- ANK2 (ankyrin 2)
- CACNA1C (calcium voltage-gated channel subunit alpha1 C)
- CACNB2 (calcium voltage-gated channel auxiliary subunit beta 2)
- CAVIN1 (caveolae associated protein 1)
- CLIC2 (CLIC family member 2)
- COL4A1 (collagen type IV alpha 1 chain)
- CSRP3 (cysteine and glycine rich protein 3)
- DMPK (DM1 protein kinase)
- DTNA (dystrobrevin alpha)
- EMD (emerin)
- GATAD1 (GATA zinc finger domain containing 1)
- GJA5 (gap junction protein alpha 5)
- HCN4 (hyperpolarization activated cyclic nucleotide gated potassium channel 4)
- KCNA5 (potassium voltage-gated channel subfamily A member 5)
- KCNE2 (potassium voltage-gated channel subfamily E regulatory subunit 2)
- KCNJ2 (potassium inwardly rectifying channel subfamily J member 2)
- KCNJ5 (potassium inwardly rectifying channel subfamily J member 5)
- KCNQ1 (potassium voltage-gated channel subfamily Q member 1)
- LMNA (lamin A/C)
- MYOZ2 (myozenin 2)
- NAA10 (N-alpha-acetyltransferase 10, NatA catalytic subunit)
- NEXN (nexilin F-actin binding protein)
- NKX2-5 (NK2 homeobox 5)
- NPPA (natriuretic peptide A)
- NUP155 (nucleoporin 155)
- PLN (phospholamban)
- PRKAG2 (protein kinase AMP-activated non-catalytic subunit gamma 2)
- RYR2 (ryanodine receptor 2)
- SCN3B (sodium voltage-gated channel beta subunit 3)
- SCN4B (sodium voltage-gated channel beta subunit 4)
- SCN5A (sodium voltage-gated channel alpha subunit 5)
- SMAD3 (SMAD family member 3)
- TLL1 (tolloid like 1)
- TMEM43 (transmembrane protein 43)
- TNNI3 (troponin I3, cardiac type)
- TNNT2 (troponin T2, cardiac type)

Link: http://compbio.charite.de/hpoweb/showterm?id=HP:0005115
